GOBP_REGULATION_OF_LOCOMOTION_INVOLVED_IN_LOCOMOTORY_BEHAVIOR
Mus musculus, MSigDB 2026.2.Mm, GO biological process

regulation of locomotion involved in locomotory behavior

Exact source: GO:0090325

Members (12):
- Nts (neurotensin)
- Cartpt (CART prepropeptide)
- Mecp2 (methyl CpG binding protein 2)
- Gria1 (glutamate receptor, ionotropic, AMPA1 (alpha 1))
- Vps35 (VPS35 retromer complex component)
- Drd2 (dopamine receptor D2)
- Ghsr (growth hormone secretagogue receptor)
- Drd3 (dopamine receptor D3)
- Gad1 (glutamate decarboxylase 1)
- Arrdc3 (arrestin domain containing 3)
- Dbn1 (drebrin 1)
- Gla (galactosidase, alpha)
